Organism: Homo sapiens
Source: Enrichr library CellMarker Augmented 2021
Set type: marker genes of a cell type
Resource: http://biocc.hrbmu.edu.cn/CellMarker/

Genes (104):
BTC, SLC44A3, B3GNT3, DUOXA1, S100A14, IFITM3, ARHGEF10L, SERPINA1, PDZK1IP1, ALDH1A1, PLBD1, SEMA4B, CFB, MALL, C1orf116, LGALS3, SLPI, CBLC, AKR1C3, FGFBP1, GJB3, IL13RA1, TM4SF1, ANXA2, ITGB4,
ANO1, KRT19, PRSS22, PI3, TRPV4, IGFBP4, TPPP3, KRT23, CD24, PPL, ARSD, RIN2, MMP28, LAMB3, RASSF10, KRT6A, CYP4F12, CD44, CDC50B, TNFAIP2, EPAS1, SERPINA3, TACSTD2, S100A6, LAMC2,
JUP, IL1R1, NGFR, CYP27A1, LAD1, TFF3, S100A16, ADH1C, PCDH1, GSN, CEACAM6, ABCC3, MMP14, WFDC2, SAA1, TGFBI, EHF, FAM3D, TCN2, CXCL1, GJB4, AQP5, MYOF, PDK4, CTSB,
LCN2, COL17A1, TRIM29, TSPAN1, IGFBP3, CP, CLDN1, GPX3, ST14, PID1, SERPINB3, IL22RA1, KRT5, MXRA5, ALDH3A1, DTX4, BACE2, UGT1A6, ITGB6, SERPING1, C3, ELF3, THBD, NSUN7, IGFBP7,
KLF4, DEFB1, IRF6, SERPINF2

Gene set: Cancer Stem cell:Oral Cavity
